# KDM6A (lysine demethylase 6A) (part 3 of 6)

Organism: Homo sapiens
Source: GTRD 20.06
Method: at least one ChIP-seq meta-cluster of the factor in the promoter, -1000 to +100 bp from the transcription start site

Bound genes, continued:
RNU1-72P, PTPN22, CLTCL1, STIM1, CEP290, DGAT2-DT, ENSG00000255992, OR10T1P, HELZ2, GDE1, FGFR4, BBS2, CEP89, FLACC1, SRI, AC254629.1, RING1, GS1-24F4.2, ENSG00000223768, AL645939.4, SEC22A, SESN3, IFFO2, JMJD7-PLA2G4B, KARS1,
VANGL1, PSME2, BHLHA15, MIPEP, CAMTA1, H2BC8, FGFRL1, ENSG00000225851, ENSG00000269476, RPH3A, MIOS, ADD2, AC011473.1, ENSG00000228956, ALDOC, ZSCAN30, ENSG00000260729, ZNF775-AS1, MICB, FOXN2, WDR48, TOB1, SDF4, NUP62CL, BTF3L4,
RNA5SP162, CPLX3, AP4B1, ZNF385A, RNU6-107P, CAP1, TUBGCP4, EDN1, DKC1, C1D, GSTZ1, METAP1, SPSB3, INAVA, PARD6B, FILIP1L, CHEK1, WDR1, Z99572.1, ZNF470-DT, AMPD2, NOP9, NDUFA6, B3GNT5, ANK1,
LMNB1-DT, CDC42BPA, PPIL6, BCL2L2, ADGRG6, LOC105371430, RBM33-DT, GNAS, RGS6, POM121C, HEATR5A-DT, MEX3B, ENSG00000236200, RSPH1, NQO1, PYCR1, ALDH3B2, CHRNA1, DDC, NPHS1, DERA, AC113398.2, ENSG00000248996, SYNDIG1L, SLC45A4,
TBC1D2B, Z82244.2, RACGAP1, VPS72, LINC02724, CHRNB4, ENSG00000259562, PTCD2, CHADL, VPS51, ENTR1, MICU2, VRK3, GH1, PLA2G2A, CPLX1, CROCC2, DISP3, LCEP1, TMPO, NDUFC2, ABLIM1, RSPO3, COX6B1, SLC25A10,
LRRIQ3, KIAA0586, EPHX2, PRPSAP2, ENSG00000228801, AXIN1, TOR4A, SHC4, MXI1, SMAP1, FOXA1, MED16, DUOX2, SLC16A5, ZEB2, RNU6-1245P, MIX23, XYLB, ENSG00000250485, AC005013.1, LOC124907725, B4GALNT1, VPS11, CLASP1, HSD17B1-AS1,
CDR2L, BMP1, ECT2, NAP1L1, MUTYH, CAPG, ITGA4, ACTA2-AS1, CTDP1-DT, ABCD1, SRP9, ENSG00000267335, LZTS3, LRRC8B, PTPN18, MPHOSPH8, MIR9-1HG, ARHGAP45, DCLK2, MIR4744, KYAT1, MOV10L1, SLC12A6, ERICH6, LDLRAD4,
KLF16, SLC37A1, KCP, CARMIL2, POLR2L, SLC25A53, SAP30BP, TUBB, TXNL1, SEPTIN3, ACTR3B, LSM2, MTX1, LGMN, SWAP70, ZNF407, DENND4B, MTDHP3, SCFD1, IFRD2, TRPM3, LOC124900637, STXBP1, CDC45, SLC35B3,
FANCM, FXYD7, MIR3178, C8orf82, ARFGEF1, MAGOH-DT, ZFP36L1, PCSK7, AC107072.1, OSBPL7, LDAH, CARM1, PIH1D2, DPEP1, ENSG00000281501, MT-TD, SF3B5, TTC41P, DUSP8, FADS2, SRSF11, NRP2, TBPL2, DLGAP5, RAP2C-AS1,
MTND4P28, FER, NUP42, PHYHIPL, RORA-AS1, STUB1-DT, LURAP1, GTF3C4, PPFIA1, ENSG00000255236, MEGF6, AZIN2, MILIP, RBAK, NIPSNAP2, JARID2, AL031665.2, AL512604.3, COPS8-DT, SGK3, TTC28, EEF2, PNPT1, SSH3, GNPDA1,
LOC105370777, LY6S-AS1, ATF7, AL590666.3, LINC01116, ST8SIA6, ENSG00000250600, GGACT, SMG6, ANKRD36B, ENSG00000248235, ENSG00000276470, ENSG00000249359, COQ4, TOMM5, CYP2J2, ZNF12, SNORD35B, STAU1, CMIP, HHATL-AS1, CHURC1, CDC6, XRCC5, ZSCAN22,
GUCY1B1, FCSK, ENSG00000238266, YAP1-DT, HOMER2, AL353732.1, CIITA, ENSG00000272933, ENSG00000255439, AC103952.1, FAM229B, STAG1, YIF1B, PRDM15, ENSG00000253695, SMAD9, ATP6V0A1, CHKB, ERGIC1, ETS2, GABRE, ENSG00000250343, ZNF22-AS1, MAP3K9-DT, ATP11B,
TSPAN1, TLR5, PI4KA, SCN1B, ESD, GLA, CNTN2, TRAFD1, TOPBP1, EME2, CRTC3-AS1, AC111149.2, C22orf23, IFT52, MIR100HG, ABCF1, WIPI2, CUL2, IQCC, ARF1, MPV17L2, CTHRC1, ENSG00000255234, PABPC4L, AC009522.1,
MUC3A, ENSG00000230091, KRABD3, PSME1, MRPL35, EMILIN1, AC092941.2, MT-ND1, TP53I11, ZNF736, AL133240.1, APOBEC3C, ENSG00000227755, AP002761.4, NONO, AP2S1, TM9SF4, H3P3, PLD3, BTBD6, PRXL2C, ROCK1P1, FAM241B, TMEM220, LTB4R2,
GPAT3, ENSG00000244167, BRSK1, ENSG00000256632, TCEA2, CYSTM1, CEP95, SLC25A13, KCNA2, CHMP4B, FRG1CP, ENSG00000257488, HOXB5, MCM9, HSD17B4, AC008731.1, BNIP3, COX5A, RNF186, HTATSF1, HIF1A, TRIT1, CIB2, LOC124906194, OLFM3,
ITGB3BP, ACVR2A, LOC101928893, SPATA13-AS1, HOXA13, UBA6-DT, LTO1, AC012358.3, USP2, MTMR7, SCAND1, WASF1, AC073316.1, ENSG00000281311, LINC01353, GADD45G, PABPC4, STXBP4, ENSG00000235549, CFAP119, FXYD6-AS1, BCCIP, SLC2A3, AFAP1L1, CEBPB-AS1,
AIF1, CCDC62, TCEANC2, CRKL, AC124067.4, F2RL1, GLIPR1L2, CADM3, ENSG00000233672, RIPOR3-AS1, ENSG00000226819, VWA5A, PIK3CA-DT, ENSG00000251131, ENSG00000176124, DNM3, SULT1C4, AL160411.1, ZNF436, GATA6, FBXL14, PNPLA3, DYNLT5, BCAS4, AC092436.3,
HSD17B7P2, MFF-DT, USP38, POLR2G, HERC5, IREB2, MAMDC2, ZFR, GRPEL2, CYB5A, ENSG00000261147, EXOSC10, ENSG00000216621, PPP1R8, ZNF112, SAAL1, ENSG00000219993, WDR76, ZNF326, JARID2-AS1, AL121985.1, TNFRSF11B, TRAV13-2, NUBPL, HMGA2,
NUDT16L1, AC073508.3, MAN2B2, TNIP1, UPRT, IP6K2, AC062004.1, ENSG00000272384, ERLN, AC004233.1, KXD1, ZNF337, AC112907.3, GFER, LOC729732, H3P11, CARNMT1, MIR3684, ELOC, ZNF714, CMC1, NBEAP4, EPHA3, ARMCX5, VHL,
FRG1FP, MTRF1L, NEMF, RAP1A, ENSG00000218363, TMEM256, RNU2-17P, AL353801.3, ZNF860, PTCRA, RMND5A, FRS2, ZNF273, BRPF1, ALG10, MYO5A, ZNF84, ADAT1, MARCHF4, PROSER3, DENND1C, C1RL-AS1, COL9A2, ATG2A, TTC32,
HELLS, ADPRM, UBE2E2, FAM91A1, GMIP, FA2H, TMEM243, VPS37C, CNOT4, DNASE1, TXN, PARS2, CYP2E1, MED12L, NARF-AS2, CDC42EP4, ARF5, ICE1, DPP4, MYORG, TNFRSF14, TNFAIP1, MRPL20-AS1, KLHL26, KCNAB2,
RBM14-RBM4, TOB2, DDX11L2, BCL11B, MYEOV, ENSG00000231304, PDE4A, RBL1, ZNF333, MIR27A, PHACTR3, AL392046.1, ATRX, TMEM121, MSANTD3, ZEB2-AS1, PIGX, LOC102723834, PARD3, POLR3C, TAF2, ENSG00000272617, LINC01551, GLTC1, ERVW-1,
NUP98, ZC2HC1C, RAB26, LOC101928796, CBX1, TMEM250, ORC2, ENSG00000267676, RPS10, CEP104, SON, PDZD11, AC026620.1, HECTD4, CD99, ACCS, ENSG00000184414, LRIG1, NFRKB, SLC25A33, VASN, P3H2-AS1, RIMOC1, SGSM1, FAM13A,
EPHA1-AS1, PIGO, EGR2, AL445584.2, LYZ, CCDC7, POFUT2, TMEM51, ATP5PO, TRAK2, GULP1, CCDC13-AS1, ZFHX4, FRK, RANBP6, RTTN, PHC1, ARMC3, RPS4X, TRIM56, TUBB2A, SHOX2, GNG4, UBE2D2, COA7,
NHLRC3, EGFL8, MED18, SUCLA2, HSPA9, TACR1-AS1, MVD, NECTIN4, ARID4A, AC051619.7, NCDN, AC055717.2, ARMCX5-GPRASP2, NPEPPS, RUSF1-DT, MIR486-1, HMOX2, GCDH, RIOK3, LEMD1, VPS13A, DHX32, PINK1, AP001432.1, RNU6-103P,
ENSG00000251675, SUOX, RAB11FIP5, SLC7A2, ZNF670-ZNF695, TSPAN4, EZH1, PGP, CRBN, AKNAD1, LOC124906146, NEO1, ENSG00000273062, AC108002.1, ENSG00000223478, ENSG00000280247, DYNC2I1, FBXL2, LCP1, COQ3, TMEM53, ENSG00000260285, UNG, ZNF766, DPP8,
LETM2, FBXO25, ENSG00000184220, SIPA1L1, DTD1, DAB2, ADIPOR2, ENSG00000277524, ERV3-1, FZD5, GPR68, ENSG00000233915, FAM21EP, ENSG00000267149, OSGEPL1-AS1, BSDC1, VMP1, BAZ1B, AP000781.1, GFPT2, CCDC69, ZCWPW1, AC073896.4, AC246785.3, AC011468.5,
PRKAG1, AC010198.1, RNF5, HACL2, NUP93, NT5DC4, RNU6-1276P, BAG1, LINC03015, PRLHR, ENSG00000251526, CCNH, EEF1G, SERINC5, TRIM47, ENSG00000203761, GUCA1C, SNORD48, TUBA1A, LOXL2-AS1, ABITRAM, ENSG00000267047, NRAV, EN2-DT, LYSET,
ST6GALNAC4, RNU1-5P, SUGT1P4-STRA6LP-CCDC180, RIPK2, SERF2, LINC00216, AC005906.2, NETO2, ENSG00000248408, FKBP15, ZNF830, PEX6, PPP2R3B, CLIP1, ENSG00000275646, CDR2, LINC01909, SWI5, MIR548AU, RMDN3, ZNF426, CEP120, ENSG00000278953, ENSG00000259354, MOBP,
DISC1, TSGA10, ATP6V0CP3, ENSG00000256372, PAXBP1-AS1, MAPK8, UBQLN1-AS1, APOLD1, HSF2, TENT4B, F3, ZBTB22, PSMD13, PPP1CA, SIRAL1, IRF2BP1, H3C12, FRMD3, IL15RA, GPX8, RAD54B, CBX6, TAF5, H2BC6, BARD1,
OSBPL1A, MX1, ADAM17, NDUFAF1, CD164, RBM12B, PLPP5, AKT2, CTNNA1-AS1, ENSG00000272438, ZKSCAN2-DT, AEBP2, SGMS2, BAHD1, TRPV3, CLOCK, ENSG00000279029, ENOPH1, ENSG00000245330, ENSG00000234663, RNF114, PROCA1, ENSG00000188185, SRRM5, HSD11B1,
GALNS, SMKR1, VPS18, DAP-DT, UTP4, ATXN7L1, SV2A, TIMM10, RPSAP31, TCAF1, NOL12, ZMIZ2, LILRP2, C6orf120, ENSG00000275944, ELP1, TSGA10IP, MTPAP, ZNF709, TYW1B, ENSG00000272524, ENSG00000272525, PAQR8, CDIPTOSP, TOB1-AS1,
PSMB1, TPI1P2, ZFP3, JMJD7, CHCHD2, GDF5, CTDSP1, MRNIP-DT, LPIN2, FBXO48, GSAP, MAP4, R3HDM2-DT, DNAJC27-AS1, AC008676.1, UROS, AC010327.5, CHRNA4, MGAT5B, ZNF235, SLC60A2-DT, MTR, KLF7, ADK, EID2B,
ENSG00000244879, FLNB, STAMBP, LRRCC1, ZNF510, GCNT1, SNRPD2, NIF3L1, IL5, TMEM252, AIM2, LINC02366, AL139099.4, HIRIP3, ENSG00000182621, EEIG2, LOC124902769, BMPER, CCDC110, CD83, LCMT1-AS1, GJB6, LARGE1, IMPA1, CEACAM21,
AC012409.1, ENSG00000272693, TIGD5, TMEM254, AL136301.1, SHLD2, DEPDC5, LYPD6B, SLC38A12, ATP2B4, TMEM170A, IL6R, WDR87, MVB12B, CEP192P1, FOXI3, MIR3926-1, ERLEC1, MIR4512, MYCBP, LRRC75B, ENSG00000224806, MUC12-AS1, ZNF496, OAZ2,
RHPN1, HEXA-AS1, LOC124902108, FYN, AL133343.1, CNPY3, XCL2, AC009127.1, ENSG00000249330, TINCR, ZNF16, H3P33, KDM3A, SLC38A7, ECSIT, ZNF730, CISH, LRIF1, AC112236.2, SNORA48, AL353771.1, NAT9, TSC22D1, IFNGR1, GNA15-DT,
SH3GL3, SLC35B2, ENSG00000237947, PDE4B, SMCR8, AC092634.4, TYRO3, CZIB, KCNC3, INO80E, SNX21, SERPINA7, TBC1D9B, METTL2A, OGFR-AS1, SH3BGRL3, PPIL4, TLCD3B, RHOD, RBM5, GTF2I, LIMD2, RGP1, FGD5-AS1, PRC1,
AL359878.1, FLYWCH1, XKR4-AS1, AXIN2, CHUK, MED1, HHIP, AC016831.1, C19orf44, CATSPER2P1, COQ8A, EXOG, LOC101927822, ZNF337-AS1, LST1, UICLM, AC108134.2, KLF6, GPR3, SSBP3, CASP2, GRM4, HINT3, EIF5, ENSG00000196096,
PRKACA, ATG16L2, ITGA1, MIR4668, ELOVL2-AS1, DTWD1, ALG10B, NUP214, MROH1, CDON, ENSG00000266955, ENSG00000280426, ATP6V1C2, RAP1B, ZNF621, MICU1, EEF1B2, CLDN16, AC005786.2, OVOL1, RBBP7, ENSG00000228445, PSMB7, TDRP, LZTS2,
RAB11FIP2, ENSG00000230185, NUDT21, TPRKB, NFATC1, SC5D, DIAPH1-AS1, ENSG00000215105, TAF1C, MT-TW, ENSG00000266202, PRKAA1, HRAS, NDUFV1, IDH3A, TNPO3, ERGIC2, TP53TG5, TTLL4, CEP57L1, SCD, ATP11C, AC145285.3, RAB30-DT, CEP170,
BMP2K-DT, LRRC74B, TIGD3, RNU7-57P, RPL5P24, FGFR1, TRAPPC8, TNFSF4, SOX1, MT1F, PPM1N, MIGA2, MUL1, LINC00570, SNX24, FSIP2, MYCBPAP, CPE, TNRC6A, NABP1, ARL1, UBE2H, KIF7, SUB1, CCNB1IP1,
AC131212.1, ADGRG3, TMEM72, ENSG00000230337, SSR3, TESMIN, SERPINB1, FKBP1A, PCMTD2, SPATA6, SLC38A6, KMT5C, CCDC194, ELP6, ENSG00000267321, HDGFL2, CKAP5, IGLV1-51, ENSG00000167807, AARS1, CCDC6, CCL2, GPAT4, PRICKLE3, ERCC5,
TMEM255A, POLA2, IL17RB, RBM10, ENSG00000231909, ENSG00000259641, NOL4L, SDC1, SLC9B2, FBXL17, ENSG00000271099, NUDT9, MOCOS, SDK2, INHA, ELMO2, ENSG00000226200, DLG1-AS1, SUGT1P3, PACRGL, RELA, MIGA1, BLVRB, IFT70B, GJB3,
ZFYVE21, AL356019.1, TBCK, LOC105370532, PFKL, ZC4H2, FASTKD3, CHRNA5, KCTD19, AMBRA1, TMEM131L, TDP2, ENSG00000236307, AFG2A, ZNF565, PLGRKT, BUB3, PPM1F, BCORL1, CYTH1, POT1, UNC80, RAP2B, COQ7-DT, COPS2,
AGL, COX10, STN1, MT-TF, SLC25A25, ENSG00000228288, GNG5, MRPL53, WDPCP, EFHC1, NDE1, METTL5, CA5A, BEGAIN, ENSG00000260519, ENSG00000272721, ZNF772, HSPBAP1, TTC39B, IFT74, SYT11, MRM2, KIF21A, SIGLEC15, CT66,
NOP56, HILPDA-AS1, FCHSD1, AC106028.2, EXOC2, COA3, NPM1, RGS5, MTERF4, CLDN6, ANKLE2, NAXE, MATR3, AC106871.1, RASGRP3, Z93930.2, AC132872.1, ABCB7, SLC12A5, TSNARE1, A1BG-AS1, RAB21, ENSG00000263212, FOXO1, RAMACL,
UPK1B, SHCBP1L, PHOX2A, TSEN34, ZNF816-ZNF321P, CISD3, CPSF7, UROD, CERS2, RNU6-10P, SLC61A1, LOC124903031, ENSG00000266501, ENSG00000267375, SCP2, ZNF557, LRRC25, CENPI, CIP2A, MYL11, PAK4, AL360012.1, KRTAP5-AS1, GPI, SKP2,
SLC75A1, YKT6, IGHVII-43-1, RECQL5, USP8, RIMS1, ENSG00000229666, TUBB4B, SDHA, AC118553.1, MRTO4, UQCRC2, HSD17B10, BAZ1A-AS1, ENSG00000233352, NEUROD4, MRPS11, TMPRSS4, FBXW2, AP1B1, ENSG00000260101, PSMC2, AL672277.1, ENSG00000255966, SYVN1,
NDUFB4, PRMT2, TSTD3, FRYL, ENSG00000283590, LOC101927793, AC138057.1, COPRS, RHOH, ZCCHC12, ADAMTSL3, ENSG00000268750, BMF, LINC02418, MORC4, CLVS2, AFG2B, POLR2J2, TAFA2, HACD3, KRT13, STK31, RNVU1-27, GINS1, NUAK1,
SSPOP, ARL14EP, LRP10, LOC124903629, NMT1, TAF4B, PMS2, ENSG00000276302, NCAM1, IL37, SLC30A9, CHSY1, PHETA1, RAB8A, LRFN3, ENSG00000215447, AC104506.1, ENSG00000269590, LCDR, D2HGDH, STX18-AS1, ENSG00000198948, ANAPC10, NDUFAB1, SOCS1,
ERBB2, LINC01273, AC015712.1, NCAPD3, PSD4, NR2C2AP, RNU6-7, UBE2D1, ASB8, RNF225, REXO2, CSRNP1, IL17F, KPNA1, BNIP3L, LINC02410, CES1, FAM107A, CLTA, NUSAP1, TMEM181, DQX1, ASCC2, IRX6, TSPO2,
EFCAB6, CHCHD6, RND1, B3GNT8, POLH, RPL12, AC016257.1, HIKESHI, ATP5F1A, UBFD1, IBA57-DT, TUBB8, LOC100652758, ENSG00000232909, LINC02142, EIF4G3, HLA-DRB1, ENSG00000228481, AMBP, PODXL, DEPDC1B, PSEN2, AP1S1, VPS8, VTRNA1-3,
ATAD2, FREM2, FABP5, FBXO36, MED11, DLG3, SCFD2, LINC02130, CYP51A1, CLEC11A, CDNF, ENSG00000176912, CPB2, CDK5, VANGL2, ENSG00000176222, SGTB, RPL19, GMDS-DT, POLR1H, ANKIB1, EVL, HTR5A, RN7SL236P, ENSG00000228814,
BBS10, ENSG00000242337, ANKRD31, ARHGAP18, CORO1B, HIF1AN, EMC1, PNMA1, APBB3, FARSB, POR, SNUPN, USP39, AKR1A1, ELF3, C11orf52, ENSG00000271980, ADAM22, SLC60A1, TMEM187, ENSG00000260103, ABHD1, ENSG00000150526, SSC5D, MUC1,
AC022613.2, TRIM10, BTAF1, CCDC144CP, SGTA, PSMD1, ENSG00000223282, SQSTM1, CFAP210, COP1, LRRC8E, MIR378D2HG, NARF, SNX30-DT, GPS2, SPATS2, CROCCP3, EIF3G, UBE2R2, TAF6L, RWDD2B, SEMA3G, MTUS1, ENSG00000274605, ENSG00000220412,
BOD1L1, ANKRD65, DNAJC8, ASPM, SCAF4, TFAP2A, MPZL3, AC242426.3, ZFP28-DT, CDK5RAP1, TM4SF19-AS1, SPTA1, ZSWIM9, APH1A, ATP5MC1, CYP8B1, NARS2, ABALON, MTND5P30, LMTK3, ZNF142, TOR2A, TEFM, IL1RN, FANCL,
MTHFD1, CHIT1, MPC2, ERCC2, BCAP31, ENSG00000263627, RASSF4, MRPL30, TEX48, TXK, AC010205.1, PER3, SNAP23, POLR1A, AC008875.1, TENM4-AS1, MEST, OSR2, CYBC1, WDR6, OTULIN-DT, DDX60L, RPPH1, ENSG00000230216, KLRG1,
LOC100419293, AKAP5, MRPS25, ABL2, AC087521.3, B4GALT1, ARL14, GHRHR, E2F2, ORAI3, PDZK1, DOCK4, PIGG, CRIM1, LARP7, ADH5, BCOR, BRAP, DOCK10, TAF12, PCSK1N, SDHAF4, PTPRS, LINC-PINT, ENSG00000268173,
FBXL19, RPL37A, SPIRE2, RIPOR2, CDK18, GABPA, AP3S2, DECR1, MRPL57, SP110, SLC27A4, MIR548H5, CEP128, MRPS18B, PSPC1, ENSG00000267506, RCBTB1, AL583859.1, ZNF32, ENSG00000268266, EEF1AKMT3, DAP3, IL6ST, ENSG00000245904, LINC02372,
MANBA, ENSG00000272980, ENSG00000154874, DENR, FLJ30679, DHX37, AK6, WDR89, ZNF423, OSGIN1, RHBDD1, LINC01565, NUMBL, TP53TG1, JAK3, DDHD1, DIS3, ELAVL1, IGF2BP2-AS1, ENSG00000258325, AKAP7, ENSG00000271741, KRT10-AS1, TOR1A, ENSG00000232104,
DNAJC17, TLCD1, CEBPB, TRUB1, HK1, LAMP3, HMGXB4, SELENOH, XPC, CNNM2, HEXIM1, TEAD4, NCK1-DT, OGFOD2, EBF2, ENSG00000275589, ZNF696, ENSG00000260669, SSBP3P5, C9orf43, ORMDL3, CCDC66, TPH2, REEP6, NUDCD1,
AL022324.3, SLC41A3-AS1, SERINC4, CROT, TERF1, ROBO4, ANKRD40, MAPRE1, GJC1, RNA5SP152, ENSG00000272994, KRT8, KIF13A, PIP4P2, TRIM16L, ZBTB7C, AL136368.1, ENSG00000238166, NDUFB11, TFDP2, HAGHL, AC073389.1, CARD19, GOLT1B, SAT1,
NRAS, ZNF169, CRYZL2P, AP3D1, NKIRAS2, RP2, ENSG00000263963, ENSG00000196605, NCALD, ZNF503-AS1, PPP4R1, H2AC21, MACROH2A2, ENSG00000261215, BECN1, ARL8B, STARD9, IGSF8, OXNAD1, ARHGAP9, TEX22, PDE5A, PRANCR, METTL2B, AATBC,
EPRS1, LINC02897, AC144831.1, DHX8, ODAD4, ZFP37, RPL23AP7, POLD3, GLOD5, NICOL1, BICRAL, LINC01433, EPC2, KRT80, AC009118.2, ENSG00000267986, ANKRD20A5P, PRPS1, KDM6A, ENSG00000255427, CSDE1, DAPK3, REG4, ICAM4, NUP88,
MICAL1, C11orf24, MORF4L2, COG1, TMEM184A, CPOX, BTBD19, SAT2, RAI1, MRPS14, CDK5RAP3, PRKAR2A, SYT7, PIGBOS1, TENT5A, P2RY8, CDH26, CHD3, CYB561A3, AP003068.1, ARID5A, ENSG00000228782, IGSF9, MIR3180-5, CUX1,
EXT2, AC026401.2, RDH11, ENSG00000249673, BLOC1S6, ZNF165, CFAP298, GSK3A, TCOF1, NIT1, GDF15, C17orf113, C19orf12, PHF5A, KBTBD7, CACNA1H, AL121987.1, CCDC163, ENSG00000261202, ZKSCAN2, ENSG00000235013, ENSG00000246627, PAIP2B, GLRX3, SRF,
TTLL6, ADORA1, SLC35F5, ZNF718, ELP4, EPN1, CLCN5, SGK2, CENPT, SLC25A16, ADAP2, CCL20, CTNS, MACC1, PDCD11, NTAQ1, LMBRD1, ARHGEF12, ALKBH6, ARL5B, NTF4, SFT2D1, DUSP5, SLC12A9, OST4,
CHIAP2, ASGR2, NOLC1P1, TEN1-CDK3, LRRC46, CSRNP2, ERI1, TRIP11, ENSG00000267532, ENSG00000282278, RAPGEF6, GSS, CDC25C, RN7SL621P, NCAM1-AS2, MYRF-AS1, DCUN1D5, OSBPL8, RPAP3, INTS11, CHD8, HLA-E, METTL25B, SNHG21, BLZF1,
CRIP2, CDC50A, MIR4727, ENSG00000178636, FIP1L1, FAM168A, UBE2D3, TLN2, GORAB, KCTD5, DPYSL2, TIMM10B, TEX14, TJP2, WDR19, ENSG00000156273, EAPP, AC114803.1, ENSG00000228350, AC130710.1, CPTP, TAB2, NR2F2-AS1, NAALAD2, TCTN3,
MIR3143, MRPL44, TMX2-CTNND1, CCZ1P1, MIR3678, C11orf58, GLRB, ENSG00000258285, CRYZL2P-SEC16B, ARID4B, FBXO7, ENSG00000235151, PLG, ENSG00000237301, ACOX2, ENSG00000223485, HS3ST3B1, LOC102546299, ENSG00000276991, MNT, DHX9, TRIM27, DANT2, ZNF799, ENSG00000225880,
SCAT1, PFDN5, ASGR1, ESF1, RAB28, ZNF781, VPS54, RBFA, HGFAC, BRWD3, C2CD3, SLC46A1, PKP3, TGIF2-RAB5IF, ENSG00000283528, GAL3ST1, CEP85L, ENSG00000257800, ASL, PABIR3, ABHD16A, ACTG1, GNAZ, NDUFA11, HCST,
GMPPA, NAA35, H2AC20, SAMD13, TTC4, PPIL3, ENSG00000223635, ENSG00000280139, IFITM3, ZNF268, SACK1D, CDK13, ENSG00000254367, EPHA1, HINT1, GALNT1, AL358790.1, Vault-3, ZFP36, FMN2, AC001226.1, PITPNB, SCAMP2, APLP1, NCOA3,
ATP6AP1-DT, AC016738.1, SFRP4, CLBA1, WRAP73, ENSG00000229931, MTG1, NOTCH2, WNT5B, RNU7-160P, BMPR1A, MRTFA, AC027031.2, TIMM23, SPOPL, EPG5, CCDC15, LDLR, AADAC, CYP2U1, RTCB, ZNF784, LOC124900886, TRIM8, ENSG00000283208,
MYPOP, GPALPP1, AC007029.1, AC087388.1, ZFP28, GNB5, CARD16, FMR1, STRBP, ACP3, OPA3, AC126773.6, KLC4, SH3BP5, FHL2, SPG11, MRM3, SPC25, LINC01342, PRECSIT, LOC124901405, CDC42EP2, ENSG00000227910, UFM1, CFAP69,
SAA4, CDC42SE2, AC025280.1, SUGP2, PRDX4, AC008443.4, ZNF573, AC127459.1, LCN12, ZNF26, TMEM102, PARP9, MRPS10, RNU6-2, MED21, SNX8, HCFC1R1, ARHGAP29, NALT1, TSPAN18, F2, LINC00269, RAE1, TMEM186, SLC7A5P1,
ADSS2, ARHGEF40, CLIP2, HYCC1, SNCAIP-AS3, ITSN2, AC004771.4, NME4, AP001107.5, SLC39A4, ZNF474, HOMER1, FAM43A, ZFYVE9, MIR4520-2, BSG, UTRN, PCDH9, PPCDC, UBA2, ENSG00000268744, SLC46A3, MAP3K7, SNRNP27, SSR1,
VWA8-AS1, AC020891.2, FAM167A, KDM4B, EML5, GPR89P, TMEM101, ENSG00000182814, PAXIP1, FAR1, MROH6, FXYD3, CYP24A1, DAZAP2, PPIP5K2, TMEM179B, SYDE2, MRPS7, C9orf163, HP, SAXO1, ENSG00000279613, RNU6-411P, INIP, RNU5F-1,
SEPTIN7, CSTPP1, SCLT1, CDT1, ELMOD3, RNF213, MIA3, C1orf74, RRAGB, USP3, MGAT1, CHID1, CPD, SRARP, ARSJ, RSPRY1, ENSG00000227236, GPR141, SPC24, ITIH1, PRDX1, SLC15A4, MT-RNR1, CLN6, ENSG00000283563,
SWSAP1, CCR9, ZNF10, BAZ2B-AS1, SYF2, CDCA8, DOLK, TYW5, RNF222, ATP6V0E2, SLC35A3, GLIS2, SNX9-AS1, SND1, ASS1, HMGN4, TM9SF2, AL137856.1, WWTR1-AS1, PALM, CSNK2B, TRARG1, CYP2D6, ZNF749, SLC2A1,
MTTP, MYO1E, ADAT3, AC016876.3, VKORC1, HYLS1, NUTM1, FHAD1-AS1, HASPIN, CASP3, CCNL2, HEATR1, IFT74-AS1, PPP4R3A, NPRL2, ENSG00000063587, ENSG00000230310, FAM86B1, IQCE, LOC105377329, CAB39, RAPGEF5, ENSG00000163602, AL022313.2, SPHK2,
SMAD3-AS1, RAN, ENSG00000267360, ATF3, SLC25A5-AS1, IL3, SGSM2, DUSP28, TRIP12, PSMD7, RNF152, NKAIN4, ENSG00000258633, MIR193BHG, TUBA1B, STARD4, VPS37A, LYRM1, KLHDC3, GALK2, HEATR6, CC2D1A, SNHG31, RRP1B, TPX2,
ENSG00000272734, CFLAR-AS1, DBP, ENSG00000245059, S100A1, WARS2-AS1, ATP6V1D, CBLB, ZNF302, ENSG00000253196, ZNF200, SNX2, GALM, NKAPP1, NR6A1, MCCC1, BAG4, YWHAZ, PRDX6, ASF1B, MSRB2, MCU, RF02164, GNA11, AC008897.2,
TMPRSS5, ELOF1, DENND3, HBEGF, UXT, INTS13, RNU7-60P, EMC1-AS1, RFX1, PON2, RNASEH1-DT, MADD, MAEA, ZSCAN2, HSPA8, SRSF9, TMEM179, ZNF319, B9D2, MAD2L1, TOMM20, PIP5KL1, ENSG00000277460, DLGAP4, NXF1,
GALNT2, IDUA, NHP2, RHEB, PDIA5, ZFP82, ENSG00000251161, RNA5SP492, OXTR, TBL2, RPL23A, ELL3, ENSG00000225513, USP44, HMCN2, PTPN4, ABCA17P, CRTC3, MYO19, ENSG00000261431, IQCH-AS1, AK9, ZNF607, TFIP11, ERCC3,
PPARGC1A, GPC1, PTPN23, TFAP2E-AS1, AL137060.3, CCDC92B, SNTB2, ENSG00000267519, SRBD1, CCDC9, STAM2, ZFP36L2, PCDHAC2, C16orf95-DT, ENSG00000278830, KPNA2, ENSG00000230021, PKIB, CTDSP2, RDH5, HAPSTR2, HSD11B2, PNMA8A, ENSG00000246982, VPS13B-DT,
LINC01291, MT-TN, SLC33A1, RRAGC-DT, MIR548H2, CUL3, UBE2F-SCLY, PSME2P3, MMD, ENSG00000253882, PPOX, SLC7A9, FAM76A, COL1A1, C2CD2L, NBR1, XPNPEP1, LIN7B, ACTR3, CLCF1, PACSIN2, CSE1L, MRO, HIGD1AP13, JADE1,
NAA25, NXT2, CIMIP6, CPSF1, ENSG00000253242, CLSTN3, ENSG00000260443, GALNT8, PMS2P3, SLC7A1, FAM76B, HECW2-AS1, C1GALT1, CFAP57, VGF, FNDC5, MIR6781, SNAP25-AS1, ENSG00000248275, CEP162, LZTFL1, BCL2L12, H2AC10P, CYFIP1, ZNF567,
DPH5-DT, MGAT4A, EXOC6, MIR5708, KRAS, F12, TMX3, MSX2, DENND4A, LSM14A, ERCC6, EPB41, CTIF, STIMATE, MLF1-DT, EXOSC9, NDC1, C1orf226, AC007686.2, A2M-AS1, BICD2, MEF2C-AS2, TIMM9, DIDO1, CFAP100-DT,
GAS1RR, ZNF66, LUCAT1, RTKN, LEPROTL1, HPS5, PECAM1, REXO4, SDF2, ENSG00000279539, GPATCH2, FBXL3, AL161668.4, FLCN, FMR1-AS1, KRTCAP2, RPS23, MT-TT, TARBP2, SNORD84, RGS19, SEMA4F, KYNU, GATAD2A, NIPAL1,
AC018690.1, LTBP2, CNST, AC010976.1, TMBIM6, MED8, PFDN4, ZBTB16, MIATNB, SELENOF, ENSG00000225675, ENSG00000228340, DKK4, BCKDHB, AC092667.1, UBL3, GOLPH3, SNHG4, SUPV3L1, PQBP1, MAST2, ENSG00000265342, AL162171.1, AC103591.3, CNR2,
MED7, ZNF280B, RN7SKP235, VCPIP1, DOCK3, MCPH1, ENSG00000271853, IL11RA, AC090948.2, KLHDC8B, NUDT17, NUDT22, PSMB6, NCKAP5, PPP1R16B, ENSG00000203307, RPL34, STX12, PSMB5, ENSG00000269026, TRAPPC5, IGLL1, KIAA0040, CFL2, GHRLOS,
RASGRF1, VPS4A, ADM, ENSG00000280303, ENSG00000163156, CARS1, LINC01864, GAS5, COPB2-DT, ENSG00000258465, ERVK3-1, ENSG00000252787, AJUBA, AC091180.3, ENSG00000213297, MIDN, EIF4E1B, PEX11G, XPR1, RNF121, FBXO11, PRDX2, LINC02166, BCL7C, CDC42SE1,
ZNF24, EPHA5-AS1, ENSG00000279369, ZNF232-AS1, RINL, ENSG00000236869, LINC01972, IFI6, PRKAR2A-AS1, AGPAT2, CCNG2, ATP5MG, SLC4A1AP, KIF20A, TLE3, RTL8A, LONP1, RPL36A, DHX36, PEX11B, AL359397.1, PRAMEF2, DCAKD, CA5B, RPL17P41,
RANBP10, AC005618.1, PRMT5, ZFP2, ZNF516, TBC1D22B, STK26, NOSIP, S1PR4, CYP3A43, TES, DDR1, ENSG00000273297, TMED6, ENSG00000254091, PCBP3, CSTF3, GPR107, DDAH2, ZDHHC23, AC005696.1, RNF10, TRAF2, SPATC1L, LOC102724023,
ENSG00000279422, HNRNPC, MAPDA, CDKL2, CD2BP2, PCCB, AL354919.2, ATP5MC3, ASXL2, PSRC1, ACYP2, RAD51C, MT-ATP8, ENSG00000214369, RASL10A, DDX41, NENFP3, OSBPL9, SFR1, C2orf69, PHB1, AC112721.2, GTF2F2, PRKG1-AS1, LOC124905013,
POP7, IRF2BPL, TOP3A, MCF2L2, CRELD1, GRM8, RCOR3, DRAP1, RHOBTB2, IMMP1L, AC097641.2, DMTF1-AS1, DBI, PFAS, ENSG00000230138, GCSAML, PLP1, MAPKAP1, IQGAP1, FBXO28, MYL12-AS1, OSBPL3, PROC, MRAS, OXLD1,
THBS1, VPS53, LOC105274304, TULP3, SSR4, ENSG00000246263, AKT1S1, SENP1, PIAS2, TTL, FKBP5, ITIH2, CORO2A, EYS, SLC35E2B, WWC2, HLCS, NCK1, H4C5, SLC41A1, ENSG00000249590, ENSG00000260156, DCUN1D3, GLT8D2, LINC00113,
WASHC3, THADA, HIPK1, MT-TC, ZNF395, GARNL3, UTP6, PSORS1C2, AC005332.1, LINC01270, ZNF808, DCUN1D4, NSDHL, ANXA6, RAB3C, ENSG00000281126, CAPZB, ENSG00000204060, CISD1, AL583810.2, SERPINB6, GADL1, METTL25, RHOF, ANKMY2,
CHD6, PAK1IP1, TRAPPC1, MIR425, ENSG00000234091, LOC388282, ENSG00000225975, MEGF8, RIMS4, FRMD6-AS1, NME5, KDM7A, LOC646012, EFCAB11, NOL8, ENSG00000227790, C6orf47, ENPP3, ENSG00000236797, SRCAP-AS1, CASTOR2, SRP14, CFAP73, DENND1B, ENSG00000213228,
ASPH, WDR97, ENSG00000269954, PCP4, RNF167, AC023830.2, POGZ, RPS6KC1, RPL6, C1orf216, YAP1, ENSG00000231703, BMAL1, PDHA1, ENSG00000236617, PRODHLP, CREBZF, LGR6, CMC2, IPO4, PEDS1, AC006238.1, MIR4453HG, ARMH1, ZNF107,
PRKCI, ATP1B2, FIGN, ESR1, ENSG00000260778, H2BC12, ABCA5, ENSG00000254791, ANKRD22, TMEM38A, RDXP1, FAM86KP, LMTK1, CDC26, ATP1B3, GOLIM4, CUTA, BMPR1B, GNL1, INTS3, AL807740.1, CORO6, DDX3Y, RPL37A-DT, CT70,
AIFM1, GINS2, B4GAT1-DT, KRCC1, SLC38A8, AC099684.3, CSTP2, FAM227A, ANO10, TWNK, SDC2, AP003064.1, PER1, ENSG00000272081, ENSG00000257327, ZNF205, PIGF, POU2F1, AP5S1, STAT4-AS1, MIR4317, GTSE1-DT, ZFP30, CCNP, AC019080.5,
ATP6V1E1, ZBTB45, CHPF2, TNNC2, NECAB3, ARFGAP2, AC004803.1, MNS1, CHTOP, YME1L1, SAXO6, MEX3A, CCDC88C-DT, ZNF286B, ZNF670, AL136982.7, ENSG00000234690, SRRD, RICTOR, LOC100287290, ZNF90, CD68, ATF1, MTRES1, TREX2,
SLC2A4, OSER1-DT, RABIF, NSUN4, SUPT3H, PKP4, PLEKHB1, METTL16, NR1I3, EEF2K, KCNH1, ZNF410, ATP5ME, SNX30, EFR3B, ATP5F1E, MDFIC, HOXA10-HOXA9, SSH1, NOA1, ZNF227, AC095057.2, SLC19A2, ECPAS, TAPT1,
OTULIN, FUNDC2, ENSG00000253582, ABCB9, LOC105372430, AKAP11, LINC00886, ZNF211, ENTPD7, ETV4, ENSG00000226435, PEA15, ENSG00000271040, FAM3A, DNM1, C2CD2, HPS6, NRL, KDM1A, MAK, PKD1P6, ENSG00000273189, LRP6, MARCHF2, ZNF566-AS1,
ERP44, NUP35, ZBBX, SPOCD1, STX1A, N4BP2, CBY1, PABIR2, CDK6, GRIA3, ATOSB, CLEC16A, ENSG00000269646, ZMYM6, MYBPC1, SELENOW, SLC38A2-AS1, ENSG00000247844, MTCL1, DNAJA3, RN7SL308P, BTBD16, CCT6P1, ELP2, RRP36,
ENSG00000248925, AMZ2, PLPP3, ZHX3, UNC79, AKNA, CRK, DLX6, ZNF780B, NPHP1, COMMD10, DNAJC3, P2RY6, SLC25A38, MRPS15, CGGBP1, FOSL2-AS1, NBPF11, HCG25, LINC02722, AC027277.2, MYH7, RBM4, LMO7, WDR74,
AC007950.2, ENSG00000261067, ELOVL2, ENSG00000157306, UBQLN1, ENSG00000260342, ENSG00000273184, IRAK1, ENSG00000225745, AC026770.1, TMEM11-DT, PDZD9, KLF2, ENSG00000237200, SSNA1, SOWAHB, AC080013.5, PTOV1, AC023906.3, WDR33, NDOR1, ELOVL7, CYRIA, ZNF521, SEC63,
TMEM131, AFF1, ENSG00000254286, SLC9A6, MIR4799, AL450992.1, DMRT2, B9D1, TMF1, SLC67A1, SELENOOLP, GNMT, NABP2, ENSG00000227634, RBM17, MAGI1-IT1, PPIC, SVOPL, MAX, ENSG00000280302, EML3, ENSG00000178882, LINC01426, ZNF253, EXOC6B,
DHRS4L2, ZNF783, LNPK, PGLS, COPS7B, ENSG00000244627, LOC124901449, UBE2V1, PRR36, ENSG00000254275, PPIA, LOC101927344, GRK2, EIF4B, LACTB2, ZBTB41, ENSG00000229539, TTPAL, FLNC-AS1, WDR41, IGSF3, LNX2, TAFA4, PITX2, RB1CC1,
LRRC49, MTA3, EGILA, ZNF444, LINC00910, ERG, PRDM1, MCM3AP-AS1, APTX, ABCG2, FAM151B, FZR1, ENSG00000232022, GPR17, H2AJ, MIR5093, EIF2B4, C6orf89, MAP3K2-DT, PNCK, PDLIM3, PLEC, PAXIP1-DT, HGH1, ENSG00000223546,
ATG4D, AP001363.2, KIAA1217, HNF4G, SELENOT, RPN1, METTL17, PNP, MT-ND5, MRPS30-DT, HIRA, OVCA2, ARL2, LINC02658, NRIP1, RALGDS, ZYG11A, PAG1, CNR1, LOC105371240, MDH1, AP004609.3, UMODL1, MAPK1IP1L, DHFR,
HAVCR1, AKR1B1, TMEM248, MRNIP, HNRNPAB, ARID2, AC092279.1, HLCS-AS1, TATDN1, ENSG00000231154, TSPOAP1-AS1, CCDC117, SNORA13, IRS2, PSMA2P3, ENSG00000254973, LINC00242, POLR2H, ENSG00000262962, PPL, YPEL3, MTRFR, CDC42BPB, DDX1, MT-CYB,
AC044849.1, RNF41, VAC14, ZNF700, RETREG2, ALDH7A1, RN7SL346P, ZSCAN32, PLCD1, ENSG00000250519, AC011455.1, ARPC3, PDCD2, RPAIN, AJ009632.2, ARHGAP12, ZNF555, WBP2, LIFR, SNW1, DDX47, SMAP2, GAB2, SPPL2A, MC3R,
FLJ13224, ENSG00000281162, MIR1302-5, LOC101927609, ENSG00000262583, LRWD1, EXOSC5, DTNB, ENSG00000234174, SFMBT1, RNA5SP21, FCHSD2, THSD4, SPAG5, SEC31A, TNFSF13, ZNF397, GTF2H1, ENSG00000272410, AC005486.1, RAB17-DT, RSBN1L, AC005224.1, DOCK1, ATP5PF,
TMEM63A, PPP2R3A, EFCAB14, ZNF638, ENSG00000226580, PROSER1, SAXO4, IGFLR1, EFNB3, GFOD2, RASA4B, OPLAH, CCNJL, PBRM1, KHDC1, RPRD1A, GGCTP1, ENSG00000254732, ENSG00000266973, TMEM14A, AL158151.3, CNOT2, ENSG00000244239, RBM33, ENSG00000218586
